# CK1D

Organism: Homo sapiens
Source: Harmonizome dataset Kinase Library Serine Threonine Kinome Atlas
Set type: kinase
Association: substrate-kinase associations from high-thorughput phosphoproteomics data
Measurement: protein phosphorylation by PSPA

casein kinase 1, delta. This gene is a member of the casein kinase I (CKI) gene family whose members have been implicated in the control of cytoplasmic and nuclear processes, including DNA replication and repair. The encoded protein may also be involved in the regulation of apoptosis, circadian rhythm, microtubule dynamics, chromosome segregation, and p53-mediated effects on growth. The encoded protein is highly similar to the mouse and rat CK1 delta homologs. Three transcript variants encoding different isoforms have been found for this gene. [provided by RefSeq, Feb 2014] (NCBI Entrez Gene Database, 1453)

Genes (100):
- MPP1 (MAGUK p55 scaffold protein 1)
- DAPP1 (dual adaptor of phosphotyrosine and 3-phosphoinositides 1)
- NHEJ1 (non-homologous end joining factor 1)
- GBF1 (golgi brefeldin A resistant guanine nucleotide exchange factor 1)
- SOX15 (SRY-box transcription factor 15)
- SON (SON DNA and RNA binding protein)
- FIP1L1 (factor interacting with PAPOLA and CPSF1)
- CTR9 (CTR9 component of Paf1/RNA polymerase II complex)
- NAB2 (NGFI-A binding protein 2)
- AKAP13 (A-kinase anchoring protein 13)
- TNRC6C (trinucleotide repeat containing adaptor 6C)
- TTN (titin)
- YLPM1 (YLP motif containing 1)
- BCL7B (BAF chromatin remodeling complex subunit BCL7B)
- CDC73 (cell division cycle 73)
- CAMSAP3 (calmodulin regulated spectrin associated protein family member 3)
- PELP1 (proline, glutamate and leucine rich protein 1)
- MTA2 (metastasis associated 1 family member 2)
- TNS1 (tensin 1)
- TJP1 (tight junction protein 1)
- SPINDOC (spindlin interactor and repressor of chromatin binding)
- ZNF239 (zinc finger protein 239)
- VAMP8 (vesicle associated membrane protein 8)
- TNIP1 (TNFAIP3 interacting protein 1)
- TNRC6B (trinucleotide repeat containing adaptor 6B)
- NEXN (nexilin F-actin binding protein)
- PRR3 (proline rich 3)
- PGRMC2 (progesterone receptor membrane component 2)
- PBRM1 (polybromo 1)
- POP1 (POP1 ribonuclease P/MRP subunit)
- TTC7A (tetratricopeptide repeat domain 7A)
- DYSF (dysferlin)
- ADD2 (adducin 2)
- DUSP4 (dual specificity phosphatase 4)
- MRTFB (myocardin related transcription factor B)
- USP1 (ubiquitin specific peptidase 1)
- ZNF24 (zinc finger protein 24)
- PLEKHA6 (pleckstrin homology domain containing A6)
- RERE (arginine-glutamic acid dipeptide repeats)
- DTL (denticleless E3 ubiquitin protein ligase adapter)
- ARHGEF40 (Rho guanine nucleotide exchange factor 40)
- BAD (BCL2 associated agonist of cell death)
- ZDHHC14 (zDHHC palmitoyltransferase 14)
- PTPRU (protein tyrosine phosphatase receptor type U)
- DAP (death associated protein)
- AGL (amylo-alpha-1,6-glucosidase and 4-alpha-glucanotransferase)
- BBLN (bublin coiled coil protein)
- CLIP1 (CAP-Gly domain containing linker protein 1)
- AMPH (amphiphysin)
- TGIF2 (TGFB induced factor homeobox 2)
- TCOF1 (treacle ribosome biogenesis factor 1)
- NFATC4 (nuclear factor of activated T cells 4)
- NASP (nuclear autoantigenic sperm protein)
- PHF2 (PHD finger protein 2)
- CBX4 (chromobox 4)
- AGGF1 (angiogenic factor with G-patch and FHA domains 1)
- AHCTF1 (AT-hook containing transcription factor 1)
- DCAF5 (DDB1 and CUL4 associated factor 5)
- SLC6A17 (solute carrier family 6 member 17)
- BRWD1 (bromodomain and WD repeat domain containing 1)
- ZFPM1 (zinc finger protein, FOG family member 1)
- DSP (desmoplakin)
- WAPL (WAPL cohesin release factor)
- HDGF (heparin binding growth factor)
- SORBS1 (sorbin and SH3 domain containing 1)
- PCNT (pericentrin)
- KLHDC4 (kelch domain containing 4)
- SLC35F2 (solute carrier family 35 member F2)
- ANAPC5 (anaphase promoting complex subunit 5)
- CD247 (CD247 molecule)
- SCRIB (scribble planar cell polarity protein)
- NRCAM (neuronal cell adhesion molecule)
- FERMT3 (FERM domain containing kindlin 3)
- TRAK1 (trafficking kinesin protein 1)
- DHX16 (DEAH-box helicase 16)
- TP53BP1 (tumor protein p53 binding protein 1)
- PTPN7 (protein tyrosine phosphatase non-receptor type 7)
- PPP1R12C (protein phosphatase 1 regulatory subunit 12C)
- GNB5 (G protein subunit beta 5)
- PSAT1 (phosphoserine aminotransferase 1)
- NELFA (negative elongation factor complex member A)
- ISLR2 (immunoglobulin superfamily containing leucine rich repeat 2)
- SMC4 (structural maintenance of chromosomes 4)
- UPK3BL1 (uroplakin 3B like 1)
- EFR3B (EFR3 homolog B)
- TOP2B (DNA topoisomerase II beta)
- SYTL2 (synaptotagmin like 2)
- ARL6IP4 (ARF like GTPase 6 interacting protein 4)
- CEP170 (centrosomal protein 170)
- ZBP1 (Z-DNA binding protein 1)
- APC (APC regulator of Wnt signaling pathway)
- BRD4 (bromodomain containing 4)
- RABGAP1 (RAB GTPase activating protein 1)
- LIG3 (DNA ligase 3)
- BAG6 (BAG cochaperone 6)
- TNRC6A (trinucleotide repeat containing adaptor 6A)
- SLC7A8 (solute carrier family 7 member 8)
- CASC3 (CASC3 exon junction complex subunit)
- ITPKB (inositol-trisphosphate 3-kinase B)
- TXNDC17 (thioredoxin domain containing 17)
